TCA Cycle WP434
Mus musculus, Enrichr library WikiPathways 2024 Mouse

Set type: genes taking part in a curated pathway
Resource: https://www.wikipathways.org/

Genes (31):
Aco2 Cs Dlat Dlst Fh1 Idh2 Idh3a Idh3b Idh3g Dld Mdh1 Mdh2 Ogdh Pcx Pdha1 Pdha2 Pdhb Pdhx Pdk1 Pdk2 Pdk3 Pdk4 Pdp1 Pdp2 Sdha
Sdhb Sdhc Sdhd Sucla2 Suclg1 Suclg2
